perinuclear theca
Bos taurus, Gene Ontology annotations

A condensed cytoplasmic structure that covers the nucleus of mammalian spermatozoa except for a narrow zone around the insertion of the tail. It shows two distinct regions, a subacrosomal layer and, continuing caudally beyond the acrosomic system, the postacrosomal sheath. The perinuclear theca has been considered a cytoskeletal scaffold responsible for maintaining the overall architecture of the mature sperm head; however, recent studies indicate that the bulk of its constituent proteins are not traditional cytoskeletal proteins but rather a variety of cytosolic proteins.

Identifier: GO:0033011
Parent terms: is a cytoskeleton; part of perinuclear region of cytoplasm
Child terms with annotated genes: cytoskeletal calyx (4)
Aspect: cellular component
Evidence codes: IDA direct assay; IEA electronic annotation; ISS sequence or structural similarity

Genes annotated directly (2):
- FNDC8 (fibronectin type III domain containing 8): located in, IEA; ISS
- WBP2NL (WBP2 N-terminal like): located in, IDA PMID:17289678

Genes annotated directly: located in, IEA (6):
- GSTO2 (glutathione S-transferase omega 2)
- CYLC1 (cylicin 1)
- ACTRT3 (actin related protein T3)
- FABP9 (fatty acid binding protein 9)
- SUBH2BV
- CYLC2 (cylicin 2)

Genes annotated directly: located in, ISS; IEA (5):
ACTL7A, ACTL9, ACTRT2, CAPZB, CCIN
